# GABA receptor binding

Organism: Danio rerio
Source: Gene Ontology annotations
Aspect: molecular function
Evidence codes: IBA biological aspect of ancestor

Binding to a gamma-aminobutyric acid (GABA, 4-aminobutyrate) receptor.

Genes annotated directly: enables, IBA (4):
gabarapa shisa7a shisa7b trak1a

Identifier: GO:0050811
Synonyms: 4-aminobutanoate receptor binding; 4-aminobutyrate receptor binding; gamma-aminobutyric acid receptor binding
Parent terms: is a signaling receptor binding
